GOBP_LIPID_HOMEOSTASIS
Homo sapiens, MSigDB 2026.2.Hs, GO biological process

lipid homeostasis

Exact source: GO:0055088

Members (189):
ABCA1, ABCA2, ABCA3, ABCA5, ABCB11, ABCB4, ABCD1, ABCG1, ABCG4, ABCG5, ABCG8, ABHD4, ABHD5, ABHD8, ACACB, ACOX1, ACSM1, ACSM2A, ACSM3, ADCK1, ADORA1, AKR1C1, ANGPTL3, ANGPTL4, ANGPTL8,
APOA1, APOA2, APOA4, APOA5, APOB, APOC1, APOC2, APOC3, APOC4, APOE, APOM, ATP13A2, BLOC1S6, C1QTNF3, CAV1, CAV3, CCDC127, CD24, CEBPA, CES1, CETP, CLN8, CNBP, CYP39A1, CYP7A1,
CYP7B1, DCTN1, DDX3X, DGAT1, DGAT2, DISP3, EHD1, ENPP7, EPHX2, FABP3, FBN1, FBXW7, FGFR4, FITM1, FITM2, FUNDC2, FURIN, G6PC1, GCKR, GPHRA, GPHRB, GPIHBP1, GRAMD1B, HDAC9, HNF4A,
HPS6, HSDL2, IL18, INS, INSIG1, IRS2, LAMTOR1, LCAT, LDAH, LDLR, LDLRAP1, LIMA1, LIPC, LIPG, LPL, LRP5, MALL, MAP2K1, MED13, MINAR2, MIR128-1, MIR132, MIR144, MIR148A, MIR182,
MIR185, MIR19B1, MIR208A, MIR27B, MIR302A, MIR30C1, MIR33A, MIR33B, MIR34A, MIR379, MIR590, MLXIPL, MTCH2, MTLN, MTTP, MYLIP, NEGR1, NFE2L1, NPC1, NPC1L1, NPC2, NR1D1, NR1D2, NR1H2, NR1H3,
NR1H4, OR10J5, ORMDL1, ORMDL2, ORMDL3, OSBPL10, OSBPL11, OSBPL1A, OSBPL8, OSBPL9, PCSK5, PCSK9, PLA2G10, PLA2G12B, PLPP6, PNLIP, PNLIPRP1, PNLIPRP2, PNLIPRP3, PNPLA1, PNPLA2, PNPLA3, PNPLA4, PNPLA5, PNPLA8,
POLD1, PPARG, PRKAA1, PRKAA2, RAB18, RAB30, RAB7A, RALY, RBP1, RCN3, RILP, RORA, RTN4, SAR1B, SCARB1, SIRT1, SLC25A27, SLC25A46, SOAT1, SOAT2, STING1, SURF4, THADA, TLCD1, TLCD2,
TLCD3A, TLCD3B, TLCD4, TM6SF2, TMEM97, TREM2, TSKU, TSPO, TTC39B, USF1, USF2, VAPA, XBP1, ZBTB20
